Organism: Mus musculus
Source: Gene Ontology annotations
Aspect: molecular function
Evidence codes: IBA biological aspect of ancestor; IDA direct assay; IEA electronic annotation; ISO sequence orthology; ISS sequence or structural similarity

Genes annotated directly (6):
- Sult1d1: enables, IDA PMID:9647753; IBA
- Sult1b1: enables, IDA PMID:9644246; IEA; IBA; ISO; 1 more
- Sult1e1: enables, IBA
- Sult1c2: enables, IDA PMID:12164856; IEA; IBA; ISO
- Sult1a1: enables, IEA; ISS; IBA; ISO
- Sult1c1: enables, IDA PMID:9566734; IBA; ISO; IEA

GO term: aryl sulfotransferase activity
Catalysis of the reaction: 3'-phosphoadenosine 5'-phosphosulfate + a phenol = adenosine 3',5'-bisphosphate + an aryl sulfate.
Identifier: GO:0004062
Synonyms: aryl sulphotransferase activity
Parent terms: is a sulfotransferase activity
